Organism: Homo sapiens
Source: Enrichr library TRANSFAC and JASPAR PWMs (part 2 of 2)
Set type: genes with a predicted binding motif of a transcription factor near the promoter
Resource: http://jaspar.genereg.net/html/DOWNLOAD/

Genes, continued:
SLC5A9, ZNF165, PSG6, BMP7, SLC22A20P, CLDN6, CAMKK1, GPR68, CNMD, CLIC3, UCKL1, FKBP14, NNAT, TRIM54, THAP9, CST7, CYP4F3, KLK11, CSH2, EME1, FAM47A, TRAM1, MST1R, TSPAN7, WBP1L,
TRAPPC6A, OSBPL9, ELK3, BPTF, CFAP92, PDHA1, PEX11A, MMEL1, ADD1, CST2, CTF1, CST11, TJAP1, RELN, MAP2K7, DNAAF6, ONECUT2, FBXO25, MAGEE1, TC2N, CHTOP, PIGR, ZNF502, FAM20C, KXD1,
ZNF281, CELF2, IFT74, C22orf31, VEPH1, NCAPH, KIN, ASPSCR1, CKMT1A, FABP5, PSG8, TBC1D12, S100A16, YWHAB, INSL3, GDF10, MAPK7, TSPO2, CCDC167, ZDHHC21, FAM81A, PER1, ANTXR1, PTGIR, POTEC,
NFAM1, RNASE9, HDDC2, INTS11, ERCC5, MAB21L4, NANOGNB, DAPK1, PTPDC1, XK, TOR1A, MSTO1, ACBD6, EML2, ABCD1, LMF1, GARIN4, CYP4B1, CRYGD, RAB28, LRGUK, RBL1, ALOX5, SORL1, DTHD1,
RPL29, CNST, RBL2, SLC18A1, PLEKHN1, STOM, KIF13B, EFCAB9, FOXP4, CLMN, PLEKHG7, GLRA1, SEPTIN4, P3H3, SRBD1, KRTAP10-8, LDLRAD4, SH2D3A, DNAJB11, DEFA1B, KCTD9, LRRC49, HDHD2, KIFC3, MORC2,
TMEM225, RIPK3, SLC7A3, FOXL1, SGSM2, NDUFS1, FGD3, SNAP47, BCO2, TOMM40L, SNRNP40, POLR3D, FSCN1, HSBP1L1, S100A8, SMUG1, FDX2, PPP2R5E, GATA2, CYP17A1, PSG11, ARHGAP33, YIPF4, CAMKV, C19orf18,
FABP1, LRRC8D, GAREM1, ZNF799, PPM1E, PKLR, KLF12, NTAQ1, SSX4B, METTL5, ELOVL3, LECT2, RAPGEF4, NAE1, PRR9, MTFR2, GM2A, BDNF, STAU1, SLC6A12, C3orf70, ANKRD13B, CLDN18, SAXO1, RAPGEFL1,
TMEM143, PIP4P1, CFAP44, SARS1, HOXD10, ESRRG, ZNF384, DDX10, DLG4, FTSJ1, MECP2, CC2D2A, LILRA3, USP10, TPPP2, BRCA1, ZBED1, BEST1, HOXC4, LZTS3, TNFRSF1A, CYB561D2, MORN5, IL21R, CCL22,
LMNTD2, HGF, OSBP, ARHGEF25, ZNF816, ANAPC4, PDE9A, PPID, GORASP1, PCTP, COQ8B, OTOR, MYO1E, TMEM50A, HNRNPUL2, GIMAP4, MFNG, GPD1, CAPNS1, NLGN4Y, DST, ACTL10, ZFR2, CLEC2B, SPATA31A7,
TCP11L2, LOC100130932, ZMYM4, SPATA31A1, LAMB3, MYADML2, DNAJB5, C11orf52, TENM1, TNIP1, SLFNL1, GLA, KCNJ11, ZSCAN4, CHST7, MC2R, MYF6, NKX2-3, SPAG9, KCNQ1, ZNF784, ADAMTS4, RWDD4, GPAT3, OCLN,
TCF7L1, HDAC9, CCDC7, SMARCE1, CYP21A2, MTCL2, RBM44, REEP5, FBXO28, CREB5, OXCT2, H1-5, HSPB7, AMPH, FABP4, MCUB, SYCE1, IGFLR1, SVOP, ADCK5, ZNF674, HAT1, ITGB7, FAM111B, ATG2A,
MEST, MRPS27, ISLR, WNT5B, EIF4EBP3, N4BP2, PILRA, NSG1, PPP2R2B, FAM219B, ARL5A, MAMDC4, ODF1, TMEM186, SEC31A, WNT10B, STAB2, GLCCI1, DRC3, FAR2, DDX5, GOLIM4, RAB5B, APOBEC3G, PARVG,
OR2W5, ARG2, PACSIN2, ISM2, ERMAP, TRUB1, TMEM243, ZNF426, ELK1, REG3G, GAS7, PPP1R18, DNASE1L2, DLK1, BSPRY, CRYBB2, TRAPPC1, SLC39A4, CHURC1-FNTB, LTB4R, PON1, ATP10D, ZNF117, DCAF13, KLHL5,
QRICH2, PNLIP, NR0B2, PHC3, GTSF1, RANBP6, LYG2, TNFRSF14, WDR72, ATAT1, GATA1, CFAP263, NOX5, GNAL, TYK2, PDE1C, CDH3, DGCR2, ASMTL, SRRM3, REEP4, CLRN1, POU3F4, IQUB, PSMD12,
VIRMA, APBB3, FKBP5, CSHL1, TM9SF3, NME2, KLHL10, LPXN, EIF2AK2, AP2A1, PRR18, SH2D4B, TBX3, ZC3H11D, CEP20, TEKT4, SELPLG, PRR19, KRTAP10-1, NUP43, TMEM259, LIPE, BPIFB2, ARHGEF7, HYKK,
ROCK2, MUC1, FAM185A, FNDC11, PRR23B, AKT1, COG6, SLC22A13, ESR1, DOCK9, SMTNL2, L3MBTL1, TFR2, CADPS, SLC35C1, GAPT, CHST4, DNTTIP1, TMEM175, PI3, HTT, TMEM129, GRIPAP1, LGMN, GOLM1,
FPGT-TNNI3K, SLC9C2, PKD1L1-AS1, SARNP, SPATA31A5, SAA1, CEACAM8, FA2H, ITGB5, TWNK, KRT28, CDK18, SEMA6C, ITGB1, TESK2, CYB561D1, FBLN2, YWHAH-AS1, CRIM1, IRS4, DCAF12L2, ZDHHC15, LOC100506581, RABGAP1, GALC,
AURKB, MUC4, SH2B3, IFT70A, PDZK1IP1, TRIM11, SLC11A2, CELF5, NDUFS5, ACSM6, TPM4, KLK2, GAP43, ESPN, DNAAF9, IL7, AIG1, ACOT6, TMEM144, DDX18, GHSR, FAM13B, SDR16C5, RGS9, LGALS8,
ZMAT5, CCDC190, AFG2B, EXOSC2, RAB4B, SCGB1D4, TM7SF2, ESPL1, WNT3, GMNN, SART1, TOP2A, BCL2L1, JUP, ETFDH, SCD, REC8, SELENOV, PRR11, MINPP1, MCM7, LRP6, SIX3, HHATL, PCDHB5,
MTHFSD, PODN, TMEM213, TGM5, EPPIN-WFDC6, PAPPA2, ATP5MC1, RPL22, ADD2, IFIT5, SPATA31F1, DDX51, DOCK1, ZIK1, ST3GAL3, FIBCD1, AOC2, RBMS1, SLC25A16, ACTL8, CHRM2, BICD2, ZFYVE21, MFAP5, NLRX1,
ZMYM6, CENPM, TMPRSS4, SAV1, CEP85L, LSS, PSMC3IP, CD82, GOSR2, SCAMP2, SLC9C1, FBXO16, IL18BP, SUPV3L1, RAC2, ITSN1, S100A13, MAGED2, DIPK2B, ZNF250, IFI6, ZYG11A, COQ10A, TEX38, LPAR6,
FUT1, TNPO1, PLB1, DSC1, DHX29, ERLIN1, OR2H2, RNF111, ATP6V1C2, ING4, SCYL1, ADM, DORIP1, AFG2A, FKBP2, LOC642587, INTS14, NTNG2, CLEC4C, H2BC5, ERRFI1, PLAA, H2AZ2, SLC25A38, PAK3,
LTBP1, C4BPA, EPDR1, KAT7, SLC13A2, C1orf198, MYO1G, RCSD1, E2F3, SLC1A5, PRRG1, THSD1, PI16, FCRL5, SLAIN1, GNRH1, MIOS, PLA2G6, DNAJB2, ZBED5, FBXL22, PNRC2, WDR77, NUAK2, MYRF,
TAL2, LZTS1, NELL2, PTPN14, GUCY1A1, SLC19A1, BLVRB, RECQL, SULT1A1, TUBE1, SPRYD4, ZNF571, ALDH3B1, CIZ1, TESPA1, TBXAS1, VAMP2, CDYL, ASIC4, SPATA31A6, ZNF679, ANKRD39, OCRL, LOC645277, CLDN16,
PARL, RTN1, PEX19, CDC20B, CASP7, CNTD1, CCHCR1, PRKAG2, PSG3, LRRC2, DPPA3, IQCC, PDHA2, C16orf82, STPG3, SOX13, ZBTB45, CALY, SLC28A1, CAPNS2, IL18RAP, PARG, EHD4, ZGPAT, TRIM41,
PPME1, ANKRD55, LORICRIN, STAMBPL1, TRIM31, SBSPON, SPINK9, CREM, C15orf32, ACP5, EDC4, GAS2L3, PADI4, NRGN, DAZL, CCDC28B, MT1M, PPWD1, DEFB118, RFXANK, SLC5A8, MAFG, SOX6, GBP2, TNFRSF18,
FBXO34, B3GNT6, GOLGB1, CELF6, HMGB1, DMBT1, IMPDH1, RIT1, ACOX3, OSTC, STRA13, NPB, MARCHF8, ZNF562, DNMT3L, TRIM51, PAX8, TBX4, AP2A2, MFAP3L, GAREM2, CAGE1, KEL, TNRC6B, HOPX,
ESF1, CETN3, PML, C1QTNF2, FANCI, ANKRD26, TH, CHMP1A, IFITM2, CNOT3, PRKAB1, BRD7, ZNF568, WDR64, RDH11, KRT6A, DTX3, TMCC2, HYCC2, ATP1B1, NBR1, TNFRSF25, SLC25A14, FEZF1, CYTH4,
WBP2NL, CDKN3, ZNF667, RANBP2, BCAT1, STK26, BCL2L15, LOC154872, LELP1, ARHGAP27, PRR5, HMGCS1, PRRT3, EFNB3, UPK3BL1, ZNF92, GDI2, AASS, SCN1A, TDRD10, SERPINB5, TPP1, PEPD, ZNF2, NFS1,
C6orf89, RPL17, CA1, MRE11, ERI3, CRABP1, LRIT2, NHLRC4, LCN1, COX17, LOXHD1, CRYBA4, MAJIN, BBS7, SFTPA1, EIF3J, ALDH1B1, CCL3L3, CS, SLC46A2, CNGA2, MAP3K11, CENPW, ZBTB18, MACROD2,
CALHM1, TRIM39-RPP21, MYOF, C12orf75, JPH2, TLR7, ROBO4, SEMG1, NAIF1, ATE1, JMJD1C, ZNF234, ARMC9, SYT15, PDE4DIP, COX7B2, VBP1, MPHOSPH10, RALYL, TEDC1, SERINC2, EGFL6, OPRPN, ENOX1, SOX18,
MFAP4, IL25, GJB3, RNF17, HSF2, CFAP251, EGFL8, ZSCAN18, ZNF556, CYP11A1, SFTPC, LSP1, SCN5A, HAGHL, DPRX, H3-3B, EOLA1, PDE6B, CCDC57, SHC4, EFCAB5, TFG, CARF, TAP1, DEXI,
LBP, TGFBR1, QPCT, LCA5, ELFN1, LSM10, RAB40C, CTXN1, SLC26A11, NXNL2, RBM4, HLA-B, BCL6, SAMD3, ARSF, C20orf96, FNDC3B, GALNT5, SLCO2B1, IL17RE, RTL8C, SP1, EXOSC9, PRR5L, KCNA10,
SLC25A15, TMEM68, BSDC1, TSNAX, RGL3, APOL6, GNAS, NFATC4, INSM2, ZNF652, PTGS1, GPR20, PAGR1, GPR139, CRADD, CAVIN3, STK32A, BBC3, SLC25A25, PDIK1L, CEP350, GNGT2, ANKRD52, SERTM1, SPNS2,
ACTN1, IL37, APP, GASK1B, ATF7IP2, SSX5, SPRING1, CTDSPL, KATNB1, SCRN1, LTC4S, GPRASP2, E2F7, MPND, MAGEA4, NUB1, MED21, CELF1, JUND, HAL, TDP2, RO60, HDDC3, NIPAL4, CHEK2,
TMEM174, AXIN1, G3BP1, FMO4, DSTN, GJA5, SLAMF8, ITIH4, ASIC3, SLC9A7, RND3, C12orf71, RPS18, NRXN2, GADD45A, HOXC6, TBC1D31, ARRB2, VDR, NF1, PACS1, PLP1, ZNF444, DTWD2, CD99L2,
PUS3, MIER1, ZNF662, SAGE1, GLIPR1, MRPS26, SLC5A12, MED7, DPYSL2, ARHGDIG, ETFB, E2F1, RALGDS, LMOD3, PDE4D, CYLD, PPM1B, FNDC3A, CBARP, FOCAD, TRAF3, KRT14, UROC1, UBE2D4, FBXO8,
BRD2, TMEM35A, RPS6KC1, FAM174B, SFR1, GATA3, CFAP90, LGALS14, ATXN3L, CTH, LST1, PRG4, LY6E, REPS2, POU2AF1, ADRA1B, KRTAP19-8, PIWIL1, CDC45, CREG1, PPARGC1B, SPA17, SLC4A1AP, TEDC2, MYO1C,
PHF21A, SPATA6L, SLCO1C1, ATXN7L3, TMEM8B, MTMR4, SIGLEC12, LINC03040, SH3KBP1, UBXN6, CD19, CYLC1, SIPA1, PIWIL2, C1orf56, OPRM1, MTMR14, COPS3, PBOV1, F10, GALNT3, TRIM16L, GLIS3, GOLGA2, CMTR2,
S100B, SERGEF, MAP3K7CL, SCRIB, PGRMC2, RLN1, STIMATE-MUSTN1, RMI2, DNAJC28, FDPS, RALGAPB, MXRA7, LRRC27, RNF212, GPRASP3, NDUFV1, TRPC6, RAB43, CELSR3, REPIN1, PEF1, MAP7D3, RBP4, PTH, PI4K2A,
NLGN4X, ZNF33A, CMA1, KIF21B, RAPSN, CFHR3, TCF12, CFAP20DC, XCL2, HLA-C, SAA2-SAA4, KCNA1, PLEKHS1, CDH6, EID2B, FOXG1, LDAH, SPARC, FPR3, ATP5MGL, RPL8, ZNF84, TTYH2, SRMS, CAV3,
GALNT16, RNASE13, SEC22C, AKAP6, TMEM97, TTC8, PROSER3, FMOD, RAP2B, ZNF343, SPTBN4, RELCH, MCC, ALS2CL, TDRKH, PDLIM1, SRPX2, CCDC8, MX2, GBA1, ZNF222, SLFN13, DEFA1, SEC24D, GBA3,
TBC1D9B, POU2F2, MZT2B, PCBP1, RBM23, PIP5K1C, BLOC1S6, GSTK1, GCC2, ARHGEF19, PROC, GNG13, PNPLA2, BTRC, NSDHL, COG2, ACADM, DLG3, EPB41L1, GPR162, FAM24A, GDPD4, H2AC18, DUOXA1, CABYR,
RNF148, PPP1R35, CRIPTO, PSD, C18orf63, TMEM139, FAM131B, CLU, ABHD16B, KRTAP5-1, MSLN, SHISA4, DCAF4L2, MZB1, SYT12, ADGRG1, ZNF219, MYL6B, NUP205, ATRX, MSANTD2, DNAJB8, MLX, NCOA4, GLDN,
ENPP5, SLC28A2, GOLGA7, NKAPL, ITGA4, PCDHB7, ST8SIA4, MTAP, CAMTA1, ZNF584, SPATA31D4, MRGPRE, GZMA, CFC1, TEKT5, TM4SF5, IL34, DSCC1, SLC16A3, C1QTNF8, TFAM, HYDIN, PCDHGA12, AMER3, KDM4E,
MAPK11, BPIFA3, ATG9B, YWHAZ, SLC13A3, FAT3, GOLPH3L, CDY2A, CABCOCO1, CENPH, GABRA5, SLC22A6, COMMD4, CMTM5, IFT25, ARHGAP25, AK8, LOC100132288, PPIL3, COL17A1, AQP12B, TIE1, FAM153B, YBX1, LRP11,
SPMIP6, CRISP3, USH1C, PDE5A, CFAP161, AMBN, MRPL35, MAFA, CTXN3, UBA2, PTRH1, GLO1, MECR, DNAI2, TNFRSF6B, AGFG2, ZNF322, UBE2E1, BAGE5, TTLL13, TTC14, ZNF37A, TRIM4, SIX6, SLC12A7,
CKMT1B, PRAMEF12, EPPK1, RAPH1, DLEC1, EHD1, NSD2, SLC66A1LP, UFSP1, MYH14, HOXB13, ALPK3, MBTD1, NOXO1, CCT7, TOX4, CD200, ADAM22, SLC16A9, ARID4A, DPP9, CAMSAP3, DELE1, LIN37, MAN1C1,
CD72, CA3, HSPA1A, DBNDD1, NETO2, NOSTRIN, FAM111A, GALR2, MACO1, UBA5, ATP7B, RDH5, ZNF142, SPACA5B, MADD, TMEM82, INS, ADI1, LIPG, PRPS2, LOC440563, TBC1D10B, AMZ1, GCFC2, SIRAL2,
RSPH10B2, GAB2, NUDT16L1, DNAH14, PBX1, MS4A2, SLC35D4, BCR, MYO1A, PGK1, MSH3, PTPRCAP, GALNT13, TRAF3IP2, HSCB, DYNLT5, DCHS2, ZNF574, HCLS1, SHQ1, KRT2, BCAP31, PAG1, EIF3L, KLHL33,
RAD51D, LRRC36, TBCEL, MRAS, MEF2C, KLHL26, ARF3, OLFML2A, ANKRD22, STAT4, AHCY, PRKCZ, PIH1D1, YOD1, PAK6, SLC45A3, MEGF9, KRT82, DOK2, LILRB1, SKA2, EIF5, ETF1, NACC1, MSR1,
CDC5L, H2BC17, ELAC2, CLTRN, CALB2, LIMS2, EGFL7, RELT, GJA4, FAM117A, ZSCAN31, FAM124A, TYW3, POLR3K, CLDN11, CACFD1, KCNJ8, VRTN, NFKB2, TCAIM, MICALL2, FREM2, SRCIN1, C10orf71, CGB1,
IPCEF1, PLAC4, LRRC17, COL20A1, DDX28, IFT27, TRMT1, HLA-DRA, SNAP29, OBSCN, POLL, SUPT4H1, OR10Q1, CELSR2, HP, SCN8A, KLRC2, HPS5, GUCA2B, IL19, TEC, KRTAP26-1, EGF, MC5R, GAD1,
SYT7, IYD, SPATA32, LURAP1, SLC35F1, PRICKLE1, OTUD7A, DHX30, HSPB6, RPS6KA5, TTC9, NACA2, RPS23, TROAP, TMEM52, TTC39B, CAT, LOC375190, DYNLT3, PPP1R9B, BTBD9, ATP1A4, PTPA, RBM41, EXOSC6,
ZNF691, PRCP, DLEU7, CLEC3A, PRKAG1, GAA, SLC41A3, C7orf57, QSOX1, PGCKA1, KLRC3, PCDHA4, OBSL1, SPART, MOB1B, HMGA1, HUNK, FUT8, MTX1, LGALS7, PIR, CHAF1A, LILRA2, ACP7, PRPF38A,
LMTK2, PLIN1, MYO18B, CPM, ANK3, CSN2, INHBA, LRRC4C, PRKAR1B, MRPS18B, RAET1G, PPP1R12B, SGK2, ACTR3C, ODF2L, ZBTB34, TIPARP, BAIAP2L2, ANKS1B, CYP19A1, SH3TC2, SNCB, SPACA7, INHA, SLC25A21,
POU1F1, STIP1, COPZ1, ADGRG5, PNPLA5, INTS2, CASP1, GRK6, CD74, STEAP3, MRPS14, HADH, LILRB5, MNX1, CYP1A2, SCARF2, IFIT1, TSEN34, SYT8, ZFP41, OCA2, JAKMIP1, CARD10, ATP12A, SLC2A3,
MYO6, HNRNPH2, RANBP9, GNLY, ARHGAP24, OR52K2, CLN5, FAM178B, HDAC7, TOR4A, PTH1R, ACTRT2, H2AX, MUSTN1, DDX59, NECAP2, CHURC1, ABR, MIR1-1HG, TMEM121B, C11orf21, C1orf21, EDC3, PRAMEF1, VCAM1,
CFI, SSTR4, LIMD2, NEUROD2, CCL3, PGGHG, VSIG1, AIRE, GLT1D1, CLDN12, GRAMD2B, TDG, SIK3, LOC100130933, CCDC138, ANKHD1-EIF4EBP3, GMIP, VKORC1, DLGAP1, CC2D2B, MORF4L2, CCKBR, BCKDHB, RAB37, HDLBP,
LEMD2, LILRB2, H3C10, BANP, TCERG1, CPA1, FHL1, AMDHD2, SNX22, CCN2, MBOAT7, PTPN7, ARPC5, CTSK, NGLY1, LY75, LGI2, CARS2, AQP2, ANAPC5, WIZ, PRSS55, PLOD3, NUDT14, RAB40B,
KRT33B, DPH6, ARPC2, COL18A1, LIG1, SMOX, SNRPC, CLDN17, ZNF284, SIN3A, DDIT4, FBXW5, COMMD5, SLCO5A1, ARF1, KCNMB3, SYNGAP1, FANCB, SMG7, ATP23, UBA7, NINJ1, GRAMD4, ZFAND1, ARR3,
MUM1, USP39, ECT2, DCTPP1, DMRTC2, LAX1, NR6A1, AHRR, XAGE1A, ADGRA1, PROM1, DAAM2, SEMA4D, SLC39A14, TREH, METTL1, GNPDA1, MFN2, LILRA1, ZEB2, ZNHIT3, AP5S1, ICAM5, ZBTB9, NTPCR,
UGT1A9, NIF3L1, RHOF, ZBTB47, RUNX1T1, TNNT1, RBM33, DNAJC21, CDY1, PRR20C, EXOSC5, DLGAP5, SAMD8, PSAPL1, ZNF618, GRAMD1C, SPATA31D3, MAG, TAS2R1, PADI1, PQBP1, EDA2R, MTMR8, ENSA, CTNNBL1,
ZRANB1, BCAR1, ALAD, TPT1, WASHC2C, SELENOS, RAB17, RORC, TNS2, HRH3, PNPO, DCP2, LINC02872, CENPC, SF1, LTO1, SIAE, RAB35, LMLN, SP7, TAS2R43, BOD1, ACSL5, POLH, PLEKHA1,
BLVRA, ARL6IP6, VAT1L, GSG1L, RARB, MMP13, H1-1, MSH5, KDM3B, ZNF496, PLPPR4, DPH3, NT5DC1, ASGR2, TWF2, CNTF, EPHB2, MYO7A, EXTL1, MRPL11, GJD4, TOMM40, CD40, HTR2B, AKIP1,
CCDC120, ZNF791, CAMK2B, MYBPC1, LCK, IRAG2, SPATA21, TRAPPC5, TP53INP1, TRPM5, LIPT2, GAL, TBCB, ZNF749, DDX50, MYNN, ITPRID1, MSANTD4, RAMP3, FXYD1, CIART, KCNK10, SPI1, LASP1, RB1,
SESN3, SLC34A2, NUDT1, VWA3A, H2BC21, MED17, EEPD1, SLC9A8, MYL3, PDRG1, SCAMP5, ATN1, SPACDR, GBP5, CFAP418, CGRRF1, POTED, GPATCH3, HNRNPA1, MAST4, TAS2R38, DENND2B, OLFM4, FGF5, PHLDB1,
KRTAP10-4, TUBA3D, ANKLE1, TINAGL1, PRSS50, COX7A2L, RSPH10B, JADE1, ASMT, IL3RA, CAPN2, SLC35B1, SS18L2, KRT5, OTUD3, TMOD3, BIN3, PM20D2, ATP10A, MLN, BLOC1S3, NEK2, GPR85, C12orf76, DENND4B,
TIMM8A, HAO1, FYN, ABLIM1, NDST1, RELA, LETMD1, TAB3, GPSM1, IRAG1, SCML1, PPP1R13L, DAPK3, KCND1, POC1A, SLC39A2, TCEAL8, C1orf226, FGR, TPST2, WDR7, DUSP3, FOSL1, CHRDL1, TBX10,
KATNAL1, POLD4, PIF1, CIMAP1A, ZNF443, GBF1, DDAH2, ARHGAP6, IL17F, RBM15, NRL, GJB4, DACH2, LINC02913, AGBL1, RORB, PCDH11Y, DNAH6, C1QA, DDHD1, C10orf53, PPP2R5D, OGDH, TBCC, DMPK,
CARD16, NRCAM, PRAP1, ITGB1BP2, ZNF225, NME7, ZNF589, PLCG2, NXT1, GCK, CRY1, KHDC4, PRSS3, CCDC102B, NUBPL, SIVA1, KLC1, ARHGAP32, CIDEB, RBMY1F, KDM5C, HVCN1, RTBDN, EI24, SPATA20,
PARP14, SNX2, CSH1, NUP210, CCL4L1, GSDME, TMC2, UROD, SYTL2, KAT6B, ENOPH1, SAMD7, CLVS2, ELAVL3, AIFM3, CYYR1, PMEPA1, UBP1, FCF1, TP53TG5, GNG4, FPGT, CKMT2, TREX1, BLCAP,
CES3, MSL3, KBTBD8, TBC1D4, LYZL6, ZNF536, TNIP2, POTEM, CERS1, POGLUT3, LINC02694, LDHB, TMEM33, CUZD1, NFIC, NGDN, CEP70, SLC39A5, JPH4, TP63, DDX25, GUCY1B1, APH1B, CSF2RA, STMN1,
CNTNAP3, SLC2A9, DNM2, CFAP276, TRUB2, LGR6, PRR22, DLC1, TMPRSS11BNL, PRR20E, CCDC144NL, UBR7, TMEM117, CHRM1, PSMB5, G6PC2, RETREG1, MYO9A, MYO7B, NKIRAS2, PRPF38B, COL4A5, FOXD4L6, HYI, APOO,
PGPEP1L, RNASE11, EIF2A, C1orf146, HSPA4L, PDXP, ULBP2, CES4A, PRADC1, UBL3, XAGE2, ALG1L1P, LCE6A, LTN1, UGT2A1, CALCA, GPT, CRYAA, SLC25A26, SLC38A5, ABHD4, YTHDC2, CYP2B6, AGPAT1, CD9,
PTGER1, CEND1, SANBR, FAM43A, LY75-CD302, SCN11A, WDR35, TMSB10, CLNK, UGT1A8, BRF1, ALDH8A1, LRSAM1, OOSP2, SUCLG2, CST5, CLEC18C, LFNG, TEX19, PHOX2B, MLC1, XPNPEP1, RBMY1E, LOC100131801, DDN,
PAQR4, EFCAB12, CD200R1L

Set: RUNX1 (human)
